adenylate cyclase-inhibiting G protein-coupled glutamate receptor signaling pathway
Rattus norvegicus, Gene Ontology annotations

An adenylate cyclase-inhibiting G protein-coupled receptor signaling pathway initiated by glutamate binding to its receptor, and ending with the regulation of a downstream cellular process.

Identifier: GO:0007196
Synonyms: adenylate cyclase-inhibiting G-protein coupled glutamate receptor signaling pathway; inhibition of adenylate cyclase activity by metabotropic glutamate receptor signaling pathway; inhibition of adenylate cyclase activity by metabotropic glutamate receptor signalling pathway; metabotropic glutamate receptor, adenylate cyclase inhibiting pathway; metabotropic glutamate receptor, adenylyl cyclase inhibiting pathway
Parent terms: is a adenylate cyclase-inhibiting G protein-coupled receptor signaling pathway; is a G protein-coupled glutamate receptor signaling pathway
Aspect: biological process
Evidence codes: IDA direct assay; IEA electronic annotation; ISO sequence orthology; ISS sequence or structural similarity; TAS traceable author statement

Genes annotated directly (4):
- Grm7 (glutamate metabotropic receptor 7): involved in, IDA PMID:11825890; ISO
- Grm6 (glutamate metabotropic receptor 6): involved in, IDA PMID:8389366
- Grm4 (glutamate metabotropic receptor 4): involved in, ISS; ISO
- Grm8 (glutamate metabotropic receptor 8): involved in, TAS PMID:16084932; ISS; ISO

Genes annotated directly: involved in, IEA (5):
Grik3 Grm1 Grm2 Grm3 Grm5
